microRNA set: SHC2
Species: Homo sapiens
Database: miEAA, miRTarBase mature

microRNAs (2):
- hsa-miR-26a-5p
- hsa-miR-186-5p
